Disease: immunodeficiency 82
Species: Caenorhabditis elegans
Database: Alliance of Genome Resources disease annotations
Description: A primary immunodeficiency disease that is characterized by recurrent infections with various organisms, as well as noninfectious inflammation manifest as lymphocytic organ infiltration with gastritis, colitis, and lung, liver, CNS, or skin disease and and that has material basis in heterozygous mutation in the SYK gene on chromosome 9q22.
Identifier: DOID:0061053
Synonyms: IMD82; immunodeficiency 82 with systemic inflammation
Parent terms: is a autosomal dominant disease; is a primary immunodeficiency disease; is a Inflammation
Evidence codes: IEA electronic annotation

Associated genes (5):
- K09B11.5 (Tyrosine-protein kinase): implicated via orthology, IEA based on SYK (Hsa)
- kin-21 (Tyrosine-protein kinase): implicated via orthology, IEA based on SYK (Hsa)
- T25B9.5 (Tyrosine-protein kinase): implicated via orthology, IEA based on SYK (Hsa)
- Y52D5A.2 (Tyrosine-protein kinase): implicated via orthology, IEA based on SYK (Hsa)
- Y69E1A.3 (Tyrosine-protein kinase): implicated via orthology, IEA based on SYK (Hsa)
